Factor: Kat5 (K(lysine) acetyltransferase 5)
Species: Mus musculus
Database: ChIP-Atlas target genes
Method: ChIP-seq peaks within 1 kb of the transcription start site, averaged over public experiments; at most 1,000 genes are listed

Genes ranked by mean peak score (1000):
Dynlt2a2 Dynlt2a3 Tcte3 Ermardl2 Ermardl1 Cstf1 Aurka Pemt Sdf4 B3galt6 Mettl1 Eef1akmt3 Ermard Smap1 Pms2 Aimp2 Hps5 Gtf2h1 Wdr4 Sfi1 Tbrg4 Stag3 Gpc2 Tma16 Kctd9
Cdca2 Gar1 Yars1 S100pbp Hspa9 Shmt1 Arhgdia Prmt3 Tmem185b Sspn Snx5 Mgme1 Srsf7 Nucleolin Naa25 Nop58 Zfp280d Pnldc1 Micu2 Hdac2 Sf3a1 Ccdc157 Rps19 Aen Uspl1
Ube2q1 Bax Anapc10 Abce1 Iars1 Fam185a Ccdc146 Cops7a Wee1 Fam178b Rpp25 Nme1 Mybbp1a Dhrs13 Tex19.1 Rps27l Ddx21 Thg1l Cand1 Psme3 Ubfd1 Ears2 Srd5a1 Nsun2 Mtg1
Rnf145 Larp1 Rnf17 Wdr43 Cdk5rap3 G3bp1 Laptm4a Nudcd2 Hmmr Rrp1b Trmt10a Tcerg1 Mttp Kmt2e Ddx18 Retreg2 Cnppd1 Trmo Timm9 2700049A03Rik Stk31 Shcbp1l Mrpl12 Gm3500 Ppan
Polr3b Boll C1qbp Pbrm1 Dars1 Rrs1 Trmt61a Morc2a Nubp1 Gpatch4 Med31 4930563E22Rik Mthfd1l Gtf2a1 Spop Atl3 Canx Gars1 Zzz3 Tsr1 Sgsm2 Mettl25 Ccdc59 Espl1 Kmt5b
Arid4a Tdrd12 Ankrd28 Ivns1abp Clk4 BC049762 Kpna2 Ppp1r15b Kdm3a Ccne2 Trpm7 G6pc3 Ints7 Dtl Rab8a Riok2 Atad3a Tasor Atic Adh5 Cetn3 Nat10 Clptm1l Rab14 Pou2f1
Jpt2 Zcwpw1 Kmt2d Gpr176 Smarca5 Lsm2 Anapc11 Alyref Clns1a Mcph1 Eif1ad Banf1 Zfp507 Rpl27 Nle1 Snrpd1 Top6bl Eif5a2 Rack1 Spata22 Mei1 Fzd3 Calcoco1 Rpl18a Mllt1
Rpl12 Lrsam1 Rps27a Ppp6r3 Clhc1 Rnf212b Srsf6 Xtbd1 Tmem97 Hnrnpd Gtf2ird2 Dhx33 Sp1 Nfyc Adnp Mcm6 Eif5a Rangap1 Chlsn Pfas Anapc5 Syne3 Atp5mc2 Pibf1 Dis3
Tomm70a Tmem181a Tmem11 Mrpl54 Zmym6 Tdrd1 Prpf3 Nop2 Ppat Paics Pabpc1 Gas2 Fancf Trim44 Utp25 Ccdc134 Tesmin Psat1 Hormad1 Sphk2 Rpl18 Hjurp A730008H23Rik Syce1 Slc49a4
Luc7l Cnbp Mrto4 Emc1 Polr3h Eif3e Brca2 Rpl21 Qtrt1 Angptl4 Hnrnpab Gm2237 Trmt2a Sdad1 Ranbp1 Igf2r Pprc1 Gm3636 Ptprs Nme2 Ube3d Cad Smc1b Saysd1 Gm3739
Nifk Gpbp1 Dhx40 Zfp81 Zfyve16 Gm3667 Ywhae Cluh Hspe1 Hspd1 Mars2 Cox5a Usp16 Morf4l1 Zfp451 Ugp2 Rsad1 Trmt6 Ppia Mcm8 Gm3752 Slc33a1 Phf7 Bap1 Sox30
Nol8 Cenpp Tars1 Pcbp2 Fancl Parp11 Odad4 Mcrip1 Kifc1 Supv3l1 Ppm1a Clcn3 Psph Cct6a Riox2 Pcbp1 Wdr36 Utp20 Dnajb3 Npm1 Rprd2 Dctd R3hcc1 Pole4 Cpsf1
Yeats2 Obi1 Gtpbp10 Stt3b Cdk7 Ccdc166 Aldh18a1 Tada1 Dimt1 Ndufaf4 Atp6v0e Mtx3 Msh4 Zfp980 Utp18 Hemk2 Mbtd1 Mre11a Ankrd49 Gtse1 Pigw Myo19 Fam162a Mix23 Utp23
Tex10 Nup62 Il4i1b Dph1 Atf5 Asns Aatf Zfp146 Nolc1 Rpp38 Atp6v1h Noc4l Nfx1 Ddx51 Zfp706 Srm Noc2l Ltv1 Arhgap35 9130401M01Rik Rpl10a Hnrnpa1 Cbx5 Bscl2 Zcchc7
Wdr77 Srsf3 Prpf19 Gm10406 Btf3l4 Atp5pb Tsfm Slc43a2 Rad1 Brix1 Rcl1 Tcam1 Meiosin Fut2b Slc39a6 Mcm3 Elp2 Clpp Xpot Usp36 Igsf9 Heatr6 Lrrc59 Cops3 Zfp991
Polr3e Stpg2 Mrs2 Txnl4a Imp3 Naa12 Tsen15 Eif2s2 Polr1b Papola Nfe2l1 Cnpy3 Thoc1 Fbl Dnajc27 Slc16a6 Mrpl1 Arsg A430005L14Rik Rpl13 Ercc6 Foxn2 Zfp750 Nup93 Zfp292
Urgcp Gtf2f2 Zgrf1 Tas1r1 Nol9 Mak16 Larp7 Hexa Ccni 2010109A12Rik Rpsa Mthfd1 Aurkb Urb2 Taf5l Pmf1 Slc25a31 Rpl17 Pdia5 Med11 Fra10ac1 Eef1e1 Znhit6 Rmi1 Rbm48
Pex1 Hnrnpk Cmc1 Ranbp2 Ldha G2e3 Ube2d3 Rps8 Ciart Epc1 Slc29a2 Ubap2 Slirp Rps13 Rfc1 Nrp Klc1 Arf6 Alkbh1 Gm17266 Atp6v1c1 Zfp809 Akap11 Agpat5 Rnmt
Rae1 Prdm2 Gtpbp4 Mims1 Tfdp1 Rplp1 Nr1d2 Cdk6 Zpbp Zscan18 Atp5f1e Vars1 D17H6S56E-5 Pkm Gabpb2 Matcap2 Taf12 Gtf3c6 2410002F23Rik Sae1 Rnf44 Atf7 Pcx Eprs1 Srsf1
Ncoa5 Iba57 Prdx6 Ap3m1 Adk Zfp981 Akip1 Secisbp2 Lypd4 Dmrtc2 Cipc Tram1 Slc25a28 Rpl5 Wdfy1 Khdrbs1 Klf11 Mettl13 Lrp3 Ran Klhdc4 Hnrnph1 Cox20 Cltc Pet117
Kat14 Zwilch Rpl4 Napepld Mesp2 Larp4 Zfp623 Dnph1 Afg2a Nudt6 Ddx59 Rps6ka5 Ing3 Tcp1 Rmi2 Mrpl18 Ddb1 Rbm46 Twnk Pus1 Nup35 Mrpl43 Fbxl5 Ece1 Cr1l
Phlda3 Mdn1 Adat1 Nudcd3 Fbxo33 BC003965 Wdr45b Eif4h Wsb1 Pbld2 Hnrnph3 Hdhd2 Tle7 Scap Zfp979 Cdca8 Airim Slc61a1 Tfam Selenos Aspm Klhl24 Ino80 Dffb Cep104
Tfrc Ncbp2 Ptprf Asxl1 Ncbp2as2 Trim65 Rpl23 Rpl22 Capn10 Tomm20 Rrp1 Mtx2 E2f6 Lipe Zfp1001 Rps15a Mat2a Nktr Mthfd2 Repin1 Osgep Kbtbd12 Hnrnpc Eif2s1 Atp6v1d
Apex1 Ddhd2 Aspscr1 Alad Gnpat Fsaf1 Uqcrq Rplp0 Nasp Morc3 Kti12 Llph Hnrnpr Kifc5b Trim28 Rad50 Ccnq Fam174b Rrp15 Slc75a1 Mbd3 Bcat1 Sap25 Drosha Dph5
6030458C11Rik Wdr74 Slc39a10 Ntsr2 Zfp518a Rrp12 Poli Ipo13 Slf2 Mars1 AW549877 Aasdh Rplp2 Rpia Pus7 Kpnb1 Trappc4 Rps25 Map2k7 Eci1 Exosc5 Bckdha Ggact Eif4e2 Serf1
Sugp2 Prps1l3 Nsun3 Mipol1 Erlin1 Armc6 Rnps1 Pdf Hnrnpa2b1 Pspc1 Ezh2 Cct4 Btbd8 Rrp9 Parp3 Mrm1 Plekhg4 Mrps28 Dnajb12 Zfp985 Tbrg1 Ddx17 Wtap Tpst1 Smc4
Rsrc2 Kntc1 Ift80 Chtop Uevld Trmt10c Slc3a2 Pinx1 Atp5mc1 Tial1 Raver1 Epb41l4b Pyurf Hnrnpm H2-DMa Brd2 Seh1l Mmaa Selenow Mphosph9 Mtrfr Rps28 Ndufa7 Hmgn1 Hgh1
Nup50 Dhx9 Nup42 Anln U2surp Snx18 Iho1 Rpf2 Cyp20a1 Cmtr2 Ccdc167 BC048403 Tbl3 Pusl1 Acap3 Strap Snrpe Morf4l2 Kif20b Ddx39b Xpnpep3 St13 Trmt5 Slc38a6 Rap1gds1
Galc Smad2 Gm3005 Zkscan2 Ppp2r2a Eif5 Ckap5 Rps6 Cct8 Sgo2a Pogk Nudt9 Kansl1 Slc20a1 Ska2 Prr11 D1Pas1 Cc2d1a Brme1 Snx8 Rpl32 Map1s Gtf3c4 Drg1 Ddx31
Ap1g1 Uqcc2 Rab30 Pgghg Pfn4 Hlcs Gnai1 Zscan25 Srsf2 Sft2d3 Mfsd11 Tubb4b Rnf166 Ptp4a1 Ctu2 Bcl7b Tatdn3 Nsl1 H3c2 H2ac4 Ddx39a Ptbp1 Dnmt1 Tmem131l Ezr
Dhps 9430015G10Rik Lhpp Atp5f1b Gm3264 Foxred2 Calhm6 Stx4a Shfl Rragc Mphosph10 Mcee Ttc13 Tmem234 Mcm7 Gmfb Eif3i Arv1 Ap4m1 Akap19 Fignl1 Ercc6l2 Dguok Safb2 Safb
Kdsr Cep126 Top2a Psmd3 Dph6 Ddost Coq2 Cdv3 4930447C04Rik Zfp523 Septin11 Hnrnpf Cct5 Atpsckmt Trp53rkb Ss18 Rtn4 Nras Ahi1 Fasn Fam227b Eda2r Dtwd1 Srfbp1 Nup214
Mrpl23 Mif Cdk1 Tmem70 Rab3gap2 Dusp12 Dcakd Tomm5 Pbk Tpt1 Mtnr1a H2bc13 H2ac13 Rheb Nr1d1 Rmp64 Lrrc51 Nrf1 Nars1 Sgf29 Cherp Aunip Ube2c Slc25a32 Rnf130
Itfg2 Ilf3 Ddx4 Dcaf13 Cox18 Srgap2 Slc12a8 Psma8 Fam72a Psmb2 Kdelr2 H3c15 H3c14 1700003F12Rik Slc39a11 Rrm1 Pes1 Nptx2 Cd63 Rev1 Odad1 Puf60 H13 Rpusd2 Fam3c
Eif4a1 Uqcc3 Ubr5 Rad18 Naa40 Naa15 Birc2 Wdr81 Psmc2 Dnajc2 Cks2 Cep41 Bcap29 Aip Rbm25 Eif3a Rpl38 Hyou1 Gcsh Frg2f1 Foxj3 Celf6 Gtf3a Mlst8 Hexim2
Entpd6 Tbc1d7 Phf20 Vps16 Rbm39 Prlhr Pced1a Crtc1 Casc3 Nt5c Mapk1ip1l Haus1 Atp5f1a Zc3h6 Txn2 Eef1ece2 Eef1akmt4 Alg3 Psmg1 Leng8 Zfp438 Wbp2nl Nob1 Irak1bp1 Wars2
9430038I01Rik Zbtb35 Tdrkh Nutf2 Dus2 Dtwd2 Ddx28 Rap2b Fads6 Btf3 Smg1 Mrm3 Mga Glod4 Sil1 Sac3d1 Nup188 Ntpcr Dolk Vps29 Ttc32 Rps2 Rad9b Nol12 Farsa
Birc5 Rubcn Ppip5k2 Pnpo Gstt2 Gin1 Rsbn1 Kbtbd3 Btbd9 Aasdhppt Zc3h15 Smyd5 Recql Golt1b Eif3b Eid1 Cdiptos Cdipt Prodh Pgrmc2 Hnrnpa3 Prelid3a Fam168b Ppib Ndufaf7
Hsf5 Cebpz Ydjc Hagh Fahd1 Ccdc116 Dnaaf10 Trip4 Ptpa Pno1 Hoga1 Gm51425 Crat 2300009A05Rik Ppil4 Mael Dph7 Zfp105 Tent4a Gm3696 Cdk4 Thumpd3 Chrac1 Lipt2 Calm3
Rpl36 Pcyox1l Fus Ago3 Rida Pop1 Gm9805 Tsn Lrrc58 Hdgf Qtgal Ybx3 Spint2 Bub1b Suz12 Rrn3 Dpy19l4 Ddx43 Use1 Tmem41a Jagn1 Eif2b3 Csde1 Vcpkmt Zdhhc3
